primary ciliary dyskinesia 51
Drosophila melanogaster, Alliance of Genome Resources disease annotations

A primary ciliary dyskinesia characterized by male infertility with markedly reduced progressive motility and multiple morphologic abnormalities of the flagella, chronic rhinosinusitis and bronchitis, and recurrent upper and lower respiratory infections that has material basis in homozygous or compound heterozygous mutation in the BRWD1 gene on chromosome 21q22. Situs abnormalities have been reported.

Identifier: DOID:0070764
Synonyms: BRWD1-related condition; CILD51
Parent terms: is a autosomal recessive disease; is a primary ciliary dyskinesia
Evidence codes: IEA electronic annotation

Associated genes (1):
- BRWD3 (BRWD3): implicated via orthology, IEA based on BRWD1 (Hsa)
